# left lung lobar bronchus

Organism: Mus musculus
Source: Alliance of Genome Resources curated wild-type expression
Aspect: anatomical structure

Genes expressed here (7):
- Clock (clock circadian regulator): (TS21, immunohistochemistry) PMID:35149920
- Dag1 (dystroglycan 1): (TS20, RNA in situ) PMID:8589441
- Tnfrsf11b (tumor necrosis factor receptor superfamily, member 11b (osteoprotegerin)): (TS23, RNA in situ) PMID:9108485
- Akr1c6 (aldo-keto reductase family 1, member C6): (TS23, RNA in situ) PMID:21267068
- Tgfbi (transforming growth factor, beta induced): (TS20, RNA in situ) PMID:12963107
- Acsm1 (acyl-CoA synthetase medium-chain family member 1): (TS23, RNA in situ) PMID:21267068
- Tmem132a (transmembrane protein 132A): (TS23, RNA in situ) PMID:21267068

Further genes annotated to more specific terms (7):
Pecam1, Cdh1, Rarg, Ugt2b34, Tgfb1i1, Kit, Sfi1

Identifier: EMAPA:17656
Parent terms: is a lobar bronchus; part of left lung
Child terms with annotated genes: left lung lobar bronchus mesenchyme (4); left lung lobar bronchus epithelium (2); left lung lobar bronchus vascular element (1)
